# NFIC (nuclear factor I C)

Organism: Homo sapiens
Source: ChEA3 tissue library, fibroblast
Content: genes co-expressed with the factor in samples of this tissue

Co-expressed genes (300):
NFIX, ZBTB7A, WASF2, BCL9L, TNRC18, TRIM8, SORBS3, NCOR2, DLGAP4, SKI, ATN1, RIPOR1, MYADM, RIN3, CTDNEP1, EHD2, ZNF865, CLIP3, CYB5R3, CCDC92, PACS1, EPN1, IQSEC1, PIP5K1C, MYO1C,
WIZ, MLLT1, CREB3L1, LRP10, MNT, PPDPF, CAMK2N1, PML, STAT6, MAN2B2, MAP4, WDTC1, ZMIZ1, RNPEPL1, PRKACA, SCAMP4, RERE, MARK4, CIC, SRC, BAHCC1, FBRS, RXRA, GLIS2, PCGF2,
PTPN23, MGRN1, TGFB1, AKT2, MAVS, SSC5D, PLBD2, RPL28, INF2, SLC9A1, ARHGAP23, TNS1, SIRPA, SRCAP, ELF4, PPARD, CUEDC1, TRIOBP, WIPF1, SYDE1, MGAT1, CD248, RAI1, ANXA11, AGPAT3,
ZMIZ2, BRD4, TLN1, NUMBL, DMWD, MEF2D, ACTN4, ZYX, ZDHHC8, PLXNA3, PLCD3, RAB11FIP3, ZNF358, PRR12, SLC2A4RG, CREBBP, TIMP2, HSPB6, TNFSF12, MLXIP, IRS2, MYL9, GNAI2, ZHX3, RARA,
MAP7D1, TNS2, SUFU, SELENON, SCAF1, CIZ1, MBD2, KANK2, NPRL3, FBRSL1, CAMTA2, IL17RA, CDK11B, TICAM1, LRFN3, NLGN2, CMIP, METRNL, KIAA0930, GRINA, ABCA2, CDC42EP1, PLEKHG2, CTDSP1, SETD1B,
POLR2A, OSBPL5, RAPGEF1, COL1A1, LTBP3, FOXP4, MICALL1, ARHGDIA, PDE4A, RAB11B, MYO9B, IER5L, BRI3, SLCO3A1, RAB11FIP5, CHRNE, CTIF, CSF1, MTSS2, MAPKAPK2, BACE1, TLE5, CACNA1C, ARHGAP35, AEBP1,
AKT1S1, PPP1R18, PEA15, TFE3, ZFAND3, PNPLA2, ANP32B, PTMS, RAB3IL1, MAP2K2, PCDHGC3, VEGFB, TAF10, PLEKHM2, PLXND1, FHIP2B, AP2A2, TWIST2, GNA11, ABHD17A, MYPOP, MINK1, ADGRA2, HNRNPUL1, PCSK7,
CRTC1, HSPG2, TMEM127, IQCE, MED25, ANKRD52, H6PD, POM121C, ENTREP3, SAMD4B, VAMP2, CEP170B, RELA, VASN, SNX33, C8orf82, NRBP2, FOSL2, UBE2R2, TECPR2, FAM20C, PPP1R9B, ZBTB4, EPB41L1, LRP1,
UBXN6, CDC42BPB, KIRREL1, PLEC, PARVB, ZNF777, PLXNB2, HNRNPUL2, OTUD5, HDAC7, EHD1, SBNO2, SSH1, ZFPM1, ABL1, BCORL1, EMILIN2, GNA12, CAPNS1, SYVN1, ERF, MTCL2, RPTOR, AHRR, FBXL7,
NDST1, ENG, STK10, LOXL1, SEC16A, IGFBP4, PATL1, CREB3L2, CSNK1D, CEBPB, KDM6B, PHLDB1, MPRIP, AP2A1, METRN, MED15, GNB2, LAMP1, ZNF503, BCL3, FARP1, CLIP2, MAP3K3, SSBP4, EVC,
NAV1, MMP2, MMP24OS, RUNX1, DVL3, CRTC3, COL6A1, KMT2D, RP11-805F19.4, ZFP36L1, VPS53, STS, TSC22D4, GJD3, SH3GL1, KHSRP, PIEZO1, KLHL21, JDP2, MECP2, SUPT6H, BICRA, B4GALT1, PDAP1, PCNX3,
MT-ND6, PODNL1, TRAM2, FNBP1, CNTNAP1, SDC3, LASP1, TMEM214, ATP6V0C, SLIT3, MOB3A, TESK1, RPS6KA2, SZRD1, MXRA8, NCOA6, REXO1, DAAM2, TOB2, TOLLIP, CCNK, PLEKHM1, CD68, MAPK3, RAB35
